Organism: Mus musculus
Source: miEAA, GO Annotations indirect mature

microRNAs (2):
mmu-miR-125b-5p mmu-miR-297a-5p

microRNA set: regulation of cytoplasmic translation (GO:2000765)
